gamma-tubulin ring complex
Homo sapiens, Harmonizome dataset COMPARTMENTS Curated Protein Localization Evidence Scores

A multiprotein complex composed of gamma-tubulin and other non-tubulin proteins that forms a flexible open ring structure thought to be the unit of nucleation at the minus end of a microtubule. (Gene Ontology, GO_0008274)

Set type: cellular component
Association: protein-cellular component associations by integrating evidence from manual literature curation
Measurement: association by literature curation

Genes (7):
- MZT2B (mitotic spindle organizing protein 2B)
- BRCA1 (BRCA1 DNA repair associated)
- MZT1 (mitotic spindle organizing protein 1)
- TUBGCP4 (tubulin gamma complex component 4)
- TUBGCP5 (tubulin gamma complex component 5)
- TUBGCP6 (tubulin gamma complex component 6)
- MZT2A (mitotic spindle organizing protein 2A)
